Disease: Cohen syndrome
Species: Saccharomyces cerevisiae S288C
Database: Alliance of Genome Resources disease annotations
Description: A syndrome characterized by facial dysmorphism, microcephaly, truncal obesity, impaired intellectual development, progressive retinopathy, and intermittent congenital neutropenia that has material basis in homozygous or compound heterozygous mutation in the VPS13B gene on chromosome 8q22.2.
Identifier: DOID:0111590
Synonyms: CHS1; COH; COH1; hypotonia, obesity, and prominent incisors; Norio syndrome; obesity-hypotonia syndrome
Parent terms: is a autosomal recessive disease; is a intellectual disability; is a microcephaly; is a myopia; is a syndrome; is a Muscle Hypotonia; is a Developmental Disabilities; is a obesity
Evidence codes: IMP mutant phenotype; ISS sequence or structural similarity

Associated genes (1):
- VPS13 (membrane morphogenesis protein VPS13): implicated, IMP PMID:34201352; IMP PMID:31943017; ISS based on VPS13B (Hsa) PMID:34201352; 1 more
